Organism: Xenopus tropicalis
Source: Gene Ontology annotations
Aspect: biological process
Evidence codes: IBA biological aspect of ancestor; IEA electronic annotation

Genes annotated directly (1):
- grm2 (glutamate receptor, metabotropic 2): acts upstream of or within, IEA

Genes annotated directly: acts upstream of or within, IEA | involved in, IBA (4):
- grm3 (glutamate receptor, metabotropic 3)
- homer1 (homer scaffold protein 1)
- homer2 (homer scaffold protein 2)
- homer3 (homer scaffold protein 3)

Genes annotated directly: involved in, IBA (6):
- grm1 (glutamate receptor, metabotropic 1)
- grm4 (glutamate receptor metabotropic 4)
- grm5 (glutamate receptor, metabotropic 5)
- grm7 (glutamate receptor, metabotropic 7)
- grm8 (glutamate receptor, metabotropic 8)
- grm8l (glutamate receptor, metabotropic 8 like)

GO term: G protein-coupled glutamate receptor signaling pathway
A G protein-coupled receptor signaling pathway initiated by glutamate binding to its receptor on the surface of a target cell, and ending with the regulation of a downstream cellular process.
Identifier: GO:0007216
Synonyms: G-protein coupled glutamate receptor signaling pathway; metabotropic glutamate receptor signaling pathway; metabotropic glutamate receptor signalling pathway
Parent terms: is a G protein-coupled receptor signaling pathway; is a glutamate receptor signaling pathway
Child terms with annotated genes: phospholipase C-activating G protein-coupled glutamate receptor signaling pathway (2)
